# Charcot-Marie-Tooth disease dominant intermediate F

Organism: Rattus norvegicus
Source: Alliance of Genome Resources disease annotations
Evidence codes: IEA electronic annotation

A Charcot-Marie-Tooth disease intermediate type that has material basis in heterozygous mutation in the GNB4 gene on chromosome 3q28.

Associated genes (1):
- Gnb4 (G protein subunit beta 4): implicated via orthology, IEA based on GNB4 (Hsa)

Identifier: DOID:0110206
Synonyms: autosomal dominant intermediate Charcot-Marie-Tooth disease type F; CMTDIF; GNB4-RELATED CONDITION
Parent terms: is a Charcot-Marie-Tooth disease intermediate type; is a autosomal dominant disease
